ZFY human tf ARCHS4 coexpression
Homo sapiens, Enrichr library ARCHS4 TFs Coexp

Set type: genes whose expression correlates most with the named gene across public RNA-seq samples
Resource: http://amp.pharm.mssm.edu/archs4

Genes (299):
CCSER2, AC109829.1, CHMP4BP1, CDK13, DNAH11, ANKRD12, GABRG1, SMIM10L1, ELOVL4, RP11-635N19.2, BACH1, DYRK3, ARRDC5, IL4, C3orf38, CLDN20, LLNLR-285B5.1, ZBBX, PIGN, QTRT2, AL356053.1, ERCC6L2, ZNF197, AC243734.1, RP11-119J18.1,
AFF1, SERBP1P5, EPHA5, POM121B, TRBV4-2, SMARCE1P5, TRBC1, SATB1, RP11-138C24.2, CFAP300, WDR49, LRRC37A15P, WNK3, STK17B, ROPN1L, ELAC1, HNRNPA3P10, RLN1, RP1-224A6.8, AKAP13, CD99P1, ZBED1, FBXL13, CCNJ, ADAM10,
MRPL46, PRORP, SPATS1, ZNF682, ZNF638, CFAP144, TRAJ31, TRAV17, RP11-17M15.2, SEPTIN7, AC007318.5, RP11-927P21.7, RELCH, RPS4Y1, RNF13, TMEM167A, RP11-98J23.2, DAW1, RP11-326L17.1, TMEM232, ACR, RP11-77K12.5, DNAH9, ZNF460, HYDIN,
ZNF211, TRBV4-3, SP3, ARFIP1, RP11-5A11.2, AC005014.5, RP11-359H18.2, MBL1P, RP11-815J4.6, PIK3R1, NLRP3, FSIP1, AC013444.1, PNPLA8, LRTM3, LA16C-306E5.2, ZNF134, RGS22, SEC16B, LHFPL3, RP11-453D16.2, GPR34, RNF185, VEZF1, CCDC180,
RSPH10B2, UTY, LPAR6, MORC3, AC002056.3, VEZT, H4C6, KIAA0825, LRBA, SOX6, DYDC2, AC011330.5, SPMIP6, CTD-2017C7.3, SESN3, NFATC3, ZNF518A, OR2C3, DNAI4, LRRC37B, SLC35F1, RP11-350E12.5, IL13, DNAI7, MORN5,
PRKY, TCP11L2, VSTM2A, ZNF814, CFAP47, CBX3P3, NHLRC1, CSPP1, RP11-62H7.3, KDM4C, ARHGAP5, RP11-84A14.6, MTCO2P19, KMT5B, RGPD8, GTF2F1, RP11-574E24.3, DENND4C, UBE2L2, EPC1, ARMC3, AGAP5, TXLNGY, RGCC, NFKBIZ,
NRF1, CAAP1, RELL1, PAIP2, MYH15, SULT1A3, TAOK1, ADGB, UTRN, MROH5, CCDC146, AXDND1, CATSPERD, SNRK, KDM7A, SETX, ALG1L10P, GTF2B, EIF1AY, KDM5D, AASS, C7orf57, YPEL5, MTND5P16, RP11-313P13.4,
RORA, NEK11, BBS9, FUBP1, STX19, IL33R, ESCO1, HELZ, ADAMTS17, GIGYF2, USP9Y, PNRC1, AL109923.1, KANSL1, CNTNAP3P2, H4C11, TRBJ1-1, TEX26, RP3-382I10.7, RP3-425C14.6, GGNBP2, NOXRED1, RP11-382B18.5, DNAAF11, RP1-290F12.3,
CSNK2A3, HIPK3, CTD-2207O23.3, FOXN3, ITGA4, TOGARAM1, YTHDF3, FBXL5, CD86, FHIP2A, SP110, PELI1, RP11-106M3.2, FGD4, EPG5, POLI, SULT1A4, SMURF2P1, AC026348.1, CTD-2140B24.4, ABCD2, SARAF, ERCC5, CFAP206, GPATCH2L,
RANBP2, ZBTB1, INMT-MINDY4, BMS1P4, RP11-403P17.5, HSP90AB2P, BMS1P2, SUGT1P1, RP3-437C15.1, GDPD4, ARMC8, MTRNR2L12, ARMC2, RANBP3L, AKAP14, RP11-166B2.1, ANOS2P, HNRNPH2, ATXN7, SPATA31H1, POC1B-GALNT4, IL5, RP11-403I13.9, NLGN4Y, HAPSTR1,
USP6, RP5-1022E24.6, CFAP54, CHD2, SPAG16, DDX5, PPP1R2P1, SMAD9, MSH4, ANGPTL1, AKAP7, NECTIN3, SEC24B, LRRC9, VWA3A, TRAV8-2, ZNF300, AC018638.1, OTUD1, IPO7P2, RESF1, TRAV1-2, TMEM67, SKIDA1, ARAP2,
FNDC7, UBE2D3, RP11-508N22.9, GLUD1P6, LRRC37A16P, TRBV7-8, AC016700.4, ZHX1, RP11-123K3.4, CARF, SCAF8, RP11-1221G12.2, BMS1P7, FOSL2, GLUD1P3, SMIM2, DNAH6, ZNF813, ARMH2, RP11-589F5.4, RP4-665N4.4, MAP3K19, GTF2H2C_2, RP1-37E16.12
